Organism: Homo sapiens
Source: ChEA3 tissue library, all tissues
Content: genes co-expressed with the factor in samples of this tissue

Co-expressed genes (300):
RCC1, MCM4, SSRP1, CCT7, C1QBP, PHB1, NME2, MCM7, DDX21, HNRNPF, PARP1, CCT3, PAICS, CCT5, PTBP1, NOLC1, RANBP1, EIF3B, FEN1, AHCY, MCM3, PPIA, TRAP1, CDCA5, FBL,
RAN, CDC25A, CDC45, NME1, NCAPG2, STIP1, MYBL2, CCDC86, VARS1, MCM2, CCT6A, PPM1G, CDC20, DKC1, SNRPB, CCNA2, HNRNPAB, TUFM, SERBP1, NOC2L, DHFR, KPNB1, KIF2C, TCOF1, MRTO4,
ATAD3A, AK2, CDC6, HSPD1, TPX2, HDGF, MRPL37, KIFC1, NCAPH, NCAPD2, MTHFD1, NUP205, CCT4, PRMT1, IMPDH2, MCM5, EXO1, PES1, BTF3, SPAG5, GPATCH4, PRPF19, LRRC59, NOP14, FKBP4,
LMNB2, EIF5A, YBX1, CAD, MDH2, PRC1, MYBBP1A, RPS10, RPL14, PLK1, GART, TSR1, SRM, KHSRP, FANCI, WDR5, UQCRH, PRPS1, ARHGAP11A, RPL12, RCC2, MRPL12, PKMYT1, PRMT5, SNRPA,
INCENP, RPS17, CTPS1, DDX54, TOMM40, TK1, WDR77, TYMS, RRP1B, NOP2, HSPA9, RRS1, WBP11, SYNCRIP, SHMT2, RPL8, LYAR, ATIC, TFDP1, ALYREF, RFC3, ETF1, DHX37, U2AF2, TRIM28,
E2F1, NSUN2, POLD1, RUVBL1, HNRNPD, XRCC6, RSL1D1, KARS1, ANP32B, LMNB1, NCAPD3, AURKB, ZWINT, RRM1, MDC1, NUP188, PSMG1, ESPL1, YARS1, RAD54L, MCM10, SNRPD3, EBNA1BP2, FOXM1, NPM1,
UBE2S, ILF2, STOML2, MRPL11, PDCD11, NOB1, EIF4G1, ILF3, HEATR1, SRSF1, RRM2, CENPN, TRIP13, RFC4, UBE2L3, LSM4, PRDX1, IPO4, RPL29, DHX9, PHF19, NPM3, RUMY4, SF3B3, NUDC,
EIF3I, CSE1L, PCNA, PYCR1, MRPS2, BUB1B, PDAP1, TCF19, MRPS34, RFWD3, SKA3, RPS7, CKS1B, RACGAP1, NAT10, SLC1A5, TARS1, HNRNPC, RPL7A, JPT2, TOMM6, TTLL12, XRCC5, SNRPC, PABPC4,
NCAPG, HNRNPM, GINS2, GARS1, KIF20A, PRELID1, EIF3D, GMNN, POLD2, THOP1, RPS2P5, MRPL3, SHCBP1, NDC1, HNRNPA3, PSME3, GCN1, DAZAP1, CHAF1A, DARS2, PHB2, EPRS1, CCT8, SMPD4, RUVBL2,
BANF1, TUBG1, PGAM1, XPO5, RUMY3, LRPPRC, RPS3, SAE1, RUMY2, UBA2, SAPCD2, TUBA1B, ENTR1, HDAC1, XPOT, WDR4, HNRNPL, IPO7, DEK, PSMB2, EIF3C, RFC5, ADRM1, MKI67, GRWD1,
CDCA8, GEMIN4, CCNB1, SF3A3, CDT1, HASPIN, KIF22, RPL27, ERH, NUP153, UBE2T, APRT, ORC1, CCT2, KIF4A, ABCE1, LARP1, UTP4, SMC1A, CCNF, ABCF2, SSBP1, FTSJ3, PPP5C, SRPK1,
TIMELESS, TMPO, CEP55, DEPDC1, ICMT, RPSA, RRP9, PRKDC, PWP2, SMC4, EIF2S2, ATAD2, LDHB, RNASEH2A, ZMYND19, RPLP0, HMMR, DNAJC11, CYC1, MAZ, NAA10, IARS1, EIF4H, GAPDH, PFAS

Transcription factor: PA2G4 (proliferation-associated 2G4)
